# Fluoroclebopride

Organism: Homo sapiens
Source: Probes & Drugs

Targets (7):
- ADRA2A (adrenoceptor alpha 2A): biochemical pActivity 5.89
- ADRA2B (adrenoceptor alpha 2B): biochemical pActivity 5.89
- ADRA2C (adrenoceptor alpha 2C): biochemical pActivity 5.89
- DRD2 (dopamine receptor D2): biochemical pActivity 9.02
- HTR2A (5-hydroxytryptamine receptor 2A): biochemical pActivity 6.55
- HTR2B (5-hydroxytryptamine receptor 2B): biochemical pActivity 6.55
- HTR2C (5-hydroxytryptamine receptor 2C): biochemical pActivity 6.55
